# prognostic

Organism: Homo sapiens
Source: Harmonizome dataset GeneRIF Biological Term Annotations
Set type: biological term
Association: gene-biological term associations from literature-supported statements describing functions of genes
Measurement: association by literature curation

Genes (1551):
ABCB1, ABCC1, ABCC2, ABCC5, ABCG2, ABL1, ACAT1, ACE, ACHE, ACKR3, ACP5, ACTA2, ACTN4, ACY1, ADAM10, ADAM12, ADAM17, ADAM29, ADAM9, ADAMTS13, ADAR, ADCY2, ADGRE5, ADGRF5, ADIPOQ,
ADIPOR1, ADM, ADM2, AFAP1L1, AFAP1L2, AFP, AGER, AGR2, AGR3, AGTR1, AHR, AHRR, AIF1, AIMP1, AJAP1, AKR1B10, AKT1, AKT2, AKT3, ALB, ALCAM, ALDH1A1, ALDOA, ALK, ALPP,
AMACR, AMBP, AMFR, ANAPC1, ANGPT1, ANGPT2, ANGPT4, ANKRD1, ANKRD2, ANLN, ANO1, ANPEP, ANXA1, ANXA10, ANXA3, ANXA5, APAF1, APBA2, APC, APEX1, API5, APLN, APOA1, APOB, APOE,
AQP3, AQP4, AQP5, AQP9, AR, ARG1, ARHGAP26, ARHGEF5, ARID1A, ARL6IP5, ARNT, ARNT2, ASAH1, ASAP1, ASB9, ASL, ASMT, ASPH, ASS1, ASXL1, ATG10, ATG5, ATM, ATRX, AURKA,
AURKB, AVEN, AVP, AXL, AZF1, AZGP1, B2M, B3GAT1, BAALC, BAG1, BAG3, BAGE, BAP1, BARD1, BATF2, BAX, BBC3, BCL11A, BCL2, BCL2L1, BCL2L11, BCL2L12, BCL2L13, BCL3, BCL6,
BCR, BDH2, BDNF, BECN1, BHLHE40, BIK, BIN1, BIRC5, BIRC7, BLACAT1, BLCAP, BLID, BMI1, BMP2, BMP4, BMP6, BMP7, BNIP3, BRAF, BRAP, BRCA1, BRCA2, BRINP1, BRMS1, BSG,
BST1, BST2, BTK, BUB1, BUB1B, C10orf90, C19orf33, C3, C4B, C4BPA, C9orf72, CA1, CA12, CA2, CA9, CAB39L, CADM1, CALCA, CALR, CAMP, CANT1, CAPG, CAPN10, CAPNS1, CAPS,
CARD10, CARD11, CASP10, CASP14, CASP3, CASP7, CASP8AP2, CASR, CAV1, CAVIN3, CCAR2, CCL18, CCL19, CCL2, CCL21, CCL22, CCL28, CCL7, CCN1, CCN2, CCN3, CCN4, CCN5, CCNA2, CCNB1,
CCND1, CCND3, CCNE1, CCNE2, CCNH, CCR5, CCR6, CCR9, CD14, CD151, CD163, CD177, CD1A, CD1D, CD200, CD200R1, CD209, CD24, CD274, CD34, CD38, CD40, CD40LG, CD44, CD46,
CD47, CD52, CD55, CD68, CD69, CD74, CD81, CD82, CD83, CD86, CD8A, CD9, CD99, CDA, CDC7, CDCP1, CDH1, CDH11, CDH13, CDH17, CDH2, CDH3, CDK1, CDK4, CDK6,
CDKL5, CDKN1A, CDKN1B, CDKN1C, CDKN2A, CDKN2B, CDKN2D, CDX2, CEACAM1, CEACAM3, CEACAM5, CEACAM6, CEACAM7, CEBPA, CEBPB, CENPA, CENPH, CENPS, CEP43, CEP55, CFAP45, CFLAR, CFTR, CGA, CGB3,
CHAF1B, CHD1L, CHD5, CHEK1, CHEK2, CHGA, CHGB, CHI3L1, CHKA, CHODL, CIAPIN1, CIB1, CIP2A, CITED2, CKAP2, CKS1B, CKS2, CLDN1, CLDN3, CLDN4, CLDN5, CLDN7, CLIC1, CLLU1, CLOCK,
CLU, CMPK1, CMTM7, CNDP2, CNR1, COL18A1, COL1A1, COL4A3, COL4A6, COX7A2, CP, CPE, CPS1, CPSF4, CR1, CRABP1, CRLF2, CRMP1, CRNN, CRP, CRY1, CRYAB, CSF1, CSF1R, CSF3,
CSF3R, CSK, CSNK2A1, CST3, CSTF2, CTAG1B, CTCFL, CTDSPL, CTHRC1, CTLA4, CTNNA1, CTNNAL1, CTNNB1, CTNNBIP1, CTNND1, CTSB, CTSD, CTSK, CTSL, CTSS, CX3CL1, CXCL10, CXCL11, CXCL12, CXCL13,
CXCL14, CXCL16, CXCL5, CXCL8, CXCL9, CXCR2, CXCR4, CYB5A, CYP19A1, CYP1B1, CYP2B6, CYP2C19, CYP2W1, DACH1, DAPK1, DBF4, DCC, DCK, DCN, DDAH2, DDC, DDX1, DDX43, DEK, DEPDC1,
DEPTOR, DIABLO, DICER1, DIRAS3, DKK1, DKK3, DLC1, DLGAP5, DLX4, DNAAF4, DNAJA3, DNM2, DNMT1, DNMT3A, DNMT3B, DNTT, DPEP1, DPP4, DPYD, DPYSL5, DRD4, DRG1, DSC3, DSP, DSPP,
DUSP1, DUSP5, E2F1, EBAG9, EBF3, ECM1, ECRG4, EDN1, EDN2, EDNRA, EEF1A1, EFEMP2, EFNA1, EFNB2, EGF, EGFL8, EGFR, EGLN1, EGLN2, EHF, EHMT2, EI24, EIF2AK2, EIF3A, EIF3E,
EIF4A2, EIF4B, EIF4E, EIF4EBP1, EIF4EBP3, EIF5A, ELAVL1, ELF3, ELK1, EMSY, ENG, ENO1, ENO2, ENPP2, EP300, EPCAM, EPHA1, EPHA2, EPHA5, EPHA7, EPHB1, EPHB6, EPOR, EPS8, ERBB2,
ERBB3, ERBB4, ERCC1, ERCC2, ERCC5, ERG, ESM1, ESR1, ESR2, ESRP1, ESRRA, ETS1, ETV1, ETV6, EZH2, EZR, F11R, F2, F2R, F2RL1, F3, F5, F8, FABP4, FABP5,
FABP9, FADD, FANCD2, FAS, FASLG, FASN, FBXO31, FBXW7, FCER2, FCGR2A, FCGR3A, FCRL2, FERMT1, FGF19, FGF2, FGF23, FGF7, FGF8, FGFBP2, FGFR1, FGFR2, FGFR3, FGFR4, FGG, FHIT,
FHL2, FKBPL, FLNA, FLOT1, FLT1, FLT3, FLT4, FMR1, FN1, FOLH1, FOS, FOSB, FOXA1, FOXC2, FOXF1, FOXL2, FOXM1, FOXO1, FOXO3, FOXP1, FOXP3, FOXQ1, FSCN1, FUCA1, FXYD5,
GAB2, GABRP, GAGE1, GALNT5, GAPDH, GATA1, GATA2, GATA3, GATA4, GATA6, GBA1, GBX2, GC, GCNT1, GCSAM, GDE1, GDF15, GFAP, GFI1, GHET1, GINS3, GIPC1, GJA1, GJA3, GJB2,
GJC1, GLI1, GLP1R, GNAS, GNG7, GNL3, GNMT, GOLPH3, GPC3, GPLD1, GPNMB, GPX3, GRB7, GRIN2B, GRN, GRP, GSK3B, GSN, GSTA1, GSTM1, GSTP1, GSTT1, H2AX, H3-4, HACD4,
HARS1, HAVCR1, HAVCR2, HAX1, HBA1, HBEGF, HDAC1, HDAC2, HDAC3, HDAC6, HDGF, HES1, HFE, HGF, HIF1A, HJURP, HK2, HLA-A, HLA-DRA, HLA-DRB1, HLA-E, HLA-F, HLA-G, HLX, HMGA1,
HMGA2, HMGB1, HMGB2, HMMR, HMOX1, HNRNPA2B1, HNRNPK, HOTAIR, HOXA1, HOXA10, HOXA13, HOXA9, HOXB13, HOXB5, HOXB7, HOXB9, HOXC6, HOXC8, HOXC9, HP, HPN, HPS1, HPSE, HPSE2, HRAS,
HS3ST2, HSD17B2, HSF1, HSP90AA1, HSP90B1, HSPA1A, HSPA1B, HSPA4, HSPA5, HSPA8, HSPB1, HSPB8, HSPD1, HSPH1, HTATIP2, HTR2A, HTRA2, HYAL1, IBSP, ICAM1, ID1, ID3, IDH1, IDH2, IDO1,
IER3, IFI27, IFIT2, IFNG, IFNL3, IGF1, IGF1R, IGF2, IGF2BP1, IGF2BP2, IGF2BP3, IGFBP1, IGFBP3, IGFBP5, IGH, IGHE, IGHM, IGHV3-21, IKBKG, IKZF1, IL10, IL12B, IL13RA2, IL16, IL17A,
IL18, IL1A, IL1B, IL1R1, IL1RN, IL2, IL22, IL23A, IL24, IL2RA, IL32, IL33R, IL4, IL5, IL6, IL6R, IL9, ILK, INA, ING4, INHA, INHBB, INPPL1, IQGAP1, IRAK1,
IRAK3, IRF1, IRF4, IRF8, ISG15, ISX, ITGA4, ITGA5, ITGAV, ITGB1, ITGB3, ITIH5, ITLN1, JAG1, JAK2, JAK3, JMJD6, JUN, JUND, KAT8, KCNH1, KCNH2, KCNN4, KCNS1, KCTD10,
KCTD12, KDM1A, KDM3A, KDM4A, KDR, KEAP1, KHDRBS1, KIDINS220, KIF11, KIF14, KIF2A, KISS1R, KIT, KITLG, KLF4, KLF5, KLF6, KLK10, KLK11, KLK13, KLK15, KLK2, KLK3, KLK4, KLK5,
KLK6, KLK7, KPNA2, KRAS, KRT16, KRT18, KRT19, KRT20, KRT7, KRT8, L1CAM, L1TD1, LAMC2, LAMP3, LAPTM4B, LASP1, LAT2, LATS2, LBP, LBR, LCN2, LDHA, LDHB, LECT2, LEF1,
LEP, LEPR, LGALS1, LGALS3, LGALS3BP, LGALS4, LGALS9, LGMN, LGR4, LGR5, LHCGR, LIFR, LIMD1, LIN28A, LLGL1, LMNA, LMTK3, LOX, LOXL2, LPA, LPCAT1, LPL, LRIG1, LTBP1, LTF,
LYPD3, MACC1, MACIR, MAD1L1, MAD2L1, MAFB, MAGEA1, MAGEA11, MAGEA12, MAGEA2, MAGEA3, MAGEA4, MAGEA5P, MAGEA6, MAGEC1, MAGED1, MAGED4B, MAGI1, MAL, MALAT1, MAML2, MAP1LC3A, MAP1LC3B, MAP3K11, MAP3K7,
MAP3K8, MAP4K4, MAP7, MAPK1, MAPK14, MAPK3, MAPK8, MAPRE1, MAPT, MARK2, MASP2, MBL2, MCAM, MCM2, MCM5, MCM7, MCRS1, MDK, MDM2, MECOM, MEG3, MEOX2, MET, MFAP5, MGMT,
MIA, MICA, MICB, MIF, MIR100, MIR101-1, MIR107, MIR10B, MIR122, MIR1258, MIR125A, MIR125B1, MIR125B2, MIR126, MIR130A, MIR130B, MIR132, MIR137, MIR139, MIR141, MIR142, MIR143, MIR145, MIR146A, MIR146B,
MIR155, MIR15A, MIR16-1, MIR16-2, MIR17, MIR181A1, MIR181A2, MIR181B1, MIR182, MIR185, MIR18A, MIR193B, MIR195, MIR196A1, MIR196A2, MIR199A1, MIR199A2, MIR19A, MIR200B, MIR200C, MIR203A, MIR205, MIR206, MIR20A, MIR21,
MIR210, MIR211, MIR215, MIR217, MIR22, MIR221, MIR222, MIR223, MIR23A, MIR25, MIR26A1, MIR2909, MIR30E, MIR31, MIR320A, MIR323A, MIR326, MIR328, MIR34A, MIR34B, MIR372, MIR375, MIR450B, MIR451A, MIR452,
MIR638, MIR650, MIR663A, MIR7-1, MIR7-2, MIR7-3, MIR708, MIR92A1, MIR92A2, MIR92B, MIRLET7A1, MIRLET7B, MIRLET7C, MIRLET7E, MIRLET7G, MIRLET7I, MITF, MKI67, MLANA, MLH1, MLLT11, MME, MMP1, MMP10, MMP11,
MMP12, MMP13, MMP14, MMP2, MMP21, MMP26, MMP28, MMP3, MMP7, MMP8, MMP9, MN1, MNDA, MOBP, MOG, MPL, MS4A1, MSH2, MSI1, MSLN, MSMB, MSN, MST1, MST1R, MSX2,
MT-CO2, MT1A, MT2A, MT3, MTA1, MTA3, MTAP, MTDH, MTHFD2, MTHFR, MTOR, MTSS1, MUC1, MUC12, MUC16, MUC2, MUC4, MUCL1, MUS81, MYC, MYCN, MYD88, MYEOV, MYH9, MYOD1,
NAA10, NAMPT, NANOG, NAPSA, NAT1, NAT2, NAV3, NBN, NCAM1, NCOA3, NCOA7, NCOR2, NDRG1, NDRG2, NEFH, NEFL, NES, NET1, NEWENTRY, NF1, NFE2L2, NFKB1, NFKBIA, NHERF1, NKX2-1,
NKX3-1, NLK, NLRP2, NLRP3, NME1, NNAT, NOG, NOL3, NOS2, NOS3, NOTCH1, NOTCH2, NOTCH3, NPAS2, NPM1, NPPA, NPPB, NPPC, NPRL2, NQO1, NR1I2, NR4A2, NR5A1, NRAS, NRP1,
NT5C2, NT5E, NTN1, NTRK1, NTRK2, NTS, NUCLEOLIN, NUF2, NUMB, ODC1, OGG1, OLR1, OPRK1, P2RX7, P2RY12, PAEP, PAGR1, PAK1, PAPPA, PARK7, PARP1, PARVB, PAWR, PAX3, PAX7,
PAX8, PBK, PCA3, PCDH10, PCGEM1, PCGF2, PCNA, PDCD1, PDCD4, PDE7B, PDGFB, PDGFRA, PDGFRB, PDIA3, PDPN, PDZK1, PEA15, PEBP1, PECAM1, PELP1, PER1, PER2, PF4, PGC, PGF,
PGR, PHB1, PHIP, PHLDA1, PI16, PI4KA, PIGR, PIK3CA, PIK3CG, PIK3R1, PIM1, PIP, PITX2, PIWIL1, PLA2G2A, PLA2G7, PLAC1, PLAT, PLAU, PLAUR, PLCB2, PLEC, PLK1, PLK4, PLOD2,
PLPP5, PLS3, PLSCR1, PMEL, PML, PMP22, PMS2, PODXL, POLD2, POLQ, PON1, POPDC3, POSTN, POT1, POU5F1, PPARG, PPBP, PPIA, PPP1R13L, PPP1R1B, PPP1R9B, PPP2CA, PRAME, PRDX1, PRG1,
PRKCB, PRKCD, PRKCI, PRKCZ, PRKDC, PRL, PRMT5, PRNCR1, PROM1, PRP4K, PRR13, PRUNE2, PSG2, PTCH1, PTEN, PTGS2, PTH, PTHLH, PTK2, PTK2B, PTK6, PTK7, PTMA, PTOV1, PTP4A3,
PTPN1, PTPN11, PTPN12, PTPN13, PTPRC, PTRH2, PTTG1, PTTG1IP, PTX3, PVR, PVT1, PXN, PYGB, QKI, QSOX1, RAB27A, RAB27B, RAB31, RAB38, RAC1, RAC3, RACGAP1, RACK1, RAF1, RARA,
RARB, RARRES1, RASSF1, RASSF2, RB1, RB1CC1, RBM3, RBM38, RBM4, RBMXL2, RCHY1, RECK, REG1A, REG4, REL, RELA, REPS2, REST, RET, RFC3, RGS1, RHOV, RICTOR, RIN1, RIOX2,
RIPK1, ROBO1, ROR2, RPL22, RPL36, RPS4X, RPS6, RPS6KA6, RRAS, RRM1, RRM2, RSF1, RUNX1, RUNX2, RUNX3, S100A10, S100A11, S100A4, S100A6, S100A8, S100A9, S100B, S100P, SAA1, SACK1D,
SATB1, SCGB1D2, SCGB2A1, SCGB2A2, SCRN1, SCUBE2, SDC1, SDC2, SELE, SELENBP1, SELL, SELP, SELPLG, SEMG1, SEMG2, SENP1, SEPTIN9, SERBP1, SERPINA3, SERPINB2, SERPINB3, SERPINB5, SERPIND1, SERPINE1, SERPINE2,
SERPINF1, SETDB1, SF3B1, SFN, SFRP1, SFTPD, SGK1, SHC1, SHOX2, SIK3, SIRT1, SIRT3, SIRT6, SIRT7, SIX1, SKP2, SLC16A1, SLC16A4, SLC22A12, SLC22A17, SLC22A2, SLC29A1, SLC2A1, SLC2A9, SLC3A2,
SLC5A5, SLC6A4, SLC7A5, SLCO2B1, SLIT2, SMAD1, SMAD2, SMAD3, SMAD4, SMAD5, SMAD6, SMAD9, SMARCA4, SMARCB1, SMO, SMYD2, SNAI1, SNAI2, SNCG, SOCS2, SOCS3, SOCS6, SOST, SOX10, SOX11,
SOX2, SOX2-OT, SOX4, SOX6, SOX7, SOX9, SP1, SPAG4, SPAG9, SPARC, SPARCL1, SPDYA, SPINK1, SPINK7, SPINT1, SPN, SPP1, SPRED1, SPRED2, SPRR1A, SPRY2, SQSTM1, SRC, SRCIN1, SRGN,
SRSF2, SS18, SSTR2, ST14, STAR, STAT1, STAT3, STAT5B, STAT6, STC1, STEAP1, STMN1, STOML2, STUB1, STX18, STYK1, SULT1A1, SULT2B1, SYK, SYP, TAC1, TACC1, TACSTD2, TAGLN, TAPBP,
TARP, TAX1BP3, TBL1XR1, TBX2, TBXT, TCEAL7, TCF3, TCTN1, TEK, TERT, TES, TET1, TET2, TF, TFAM, TFAP2C, TFPI2, TGFA, TGFB1, TGFB2, TGFB3, TGFBR1, TGFBR2, TGM2, THBD,
THBS1, THOC1, THY1, TIA1, TIAM1, TIMP1, TIMP2, TIMP3, TIMP4, TK1, TKTL1, TLN1, TLR3, TLR4, TLR9, TLX1, TM9SF3, TMEM97, TMPRSS2, TMPRSS6, TNC, TNF, TNFAIP2, TNFAIP3, TNFAIP8,
TNFRSF10A, TNFRSF10C, TNFRSF10D, TNFRSF11A, TNFRSF11B, TNFRSF1B, TNFRSF6B, TNFRSF8, TNFSF10, TNFSF11, TNFSF12, TNFSF13, TNFSF13B, TNIP1, TNIP2, TNNI3, TNNT2, TNS4, TOP1, TOP2A, TOP3A, TOX3, TP53, TP53AIP1, TP53BP2,
TP63, TP73, TPD52, TPM1, TPO, TPT1, TPX2, TRA2B, TRAF6, TRAK1, TRAP1, TREM1, TRIM24, TRIM25, TRIM29, TRIM33, TRPM1, TRPS1, TRPV1, TRPV2, TSGA10, TSHR, TTF1, TUBB3, TUBB6,
TUBG1, TUFM, TUSC7, TWIST1, TXN, TYMP, TYMS, TYR, U2AF1, UBD, UBE2C, UBR5, UCHL1, UGT1A1, UHRF1, UHRF2, UMPS, UPP1, URI1, USP22, USP28, UTS2R, VARS2, VASH1, VAV3,
VCAM1, VCP, VDR, VEGFA, VEGFC, VEGFD, VHL, VIM, VIP, VSIG4, VTCN1, VWA5A, VWF, WASF1, WASF2, WBP1L, WDR62, WEE1, WFDC2, WIF1, WNT1, WNT11, WNT5A, WNT5B, WSB1,
WT1, WWC1, WWOX, XAF1, XBP1, XIAP, XPC, XPO1, XRCC1, XRCC4, XRCC5, YAP1, YBX1, YWHAB, YY1, ZAP70, ZBTB24, ZBTB4, ZBTB7A, ZEB1, ZEB2, ZFP36, ZMYND10, ZNF217, ZNF268,
ZNF366
